# acetylcholine receptor activator activity

Organism: Mus musculus
Source: Gene Ontology annotations
Aspect: molecular function
Evidence codes: IBA biological aspect of ancestor; IDA direct assay; IEA electronic annotation; ISO sequence orthology

Interacting (directly or indirectly) with acetylcholine receptors such that the proportion of receptors in the active form is increased.

Genes annotated directly (3):
- Cdk5 (cyclin dependent kinase 5): enables, IDA PMID:11276227
- Ly6g6e (lymphocyte antigen 6 family member G6E): enables, IDA PMID:26276394; IBA
- Slurp1 (secreted Ly6/Plaur domain containing 1): enables, IBA; IEA; ISO

Identifier: GO:0030549
Parent terms: is a signaling receptor activator activity; is a acetylcholine receptor regulator activity
